Gene set: PMC3346698 F8
Species: Homo sapiens
Database: Enrichr library PFOCR Pathways 2023
Study: PMC3346698
Set type: genes read from a pathway figure of a published paper
Resource: https://pfocr.wikipathways.org/

Genes (9):
- TP53 (tumor protein p53)
- IRF2 (interferon regulatory factor 2)
- EGFR (epidermal growth factor receptor)
- PXN (paxillin)
- CDH1 (cadherin 1)
- SP3 (Sp3 transcription factor)
- PDK1 (pyruvate dehydrogenase kinase 1)
- BCL2 (BCL2 apoptosis regulator)
- CDC37 (cell division cycle 37, HSP90 cochaperone)
